# (E)-3,5,4'-Trimethoxystilbene

Organism: Homo sapiens
Source: DSigDB
Evidence: Therapeutic Target Database

Inhibitor (4):
ABL2, ABCB1, CYP1B1, ABL1
